Subgingival plaque
Homo sapiens, DisGeNET, all sources

UMLS: C0399451
Class: Disease or Syndrome

Score below 0.1, mostly text-mined (9):
CAMP, CDB2, DLD, ITGB2, LAD1, MMP8, STAT2, GCFC2, DLK1
